Phenotype: cholestasis
Species: Mus musculus
Database: Mouse Genome Informatics, Mammalian Phenotype annotations of single-gene genotypes
Description: impairment of bile flow due to obstruction in small bile ducts (intrahepatic cholestasis) or obstruction in large bile ducts (extrahepatic cholestasis)
Identifier: MP:0000610
Synonyms: bile duct obstruction; bile stasis; biliary stasis
Parent terms: is a abnormal bile duct physiology
Child terms with annotated genes: extrahepatic cholestasis (1); intrahepatic cholestasis (5)

Genes whose perturbation gives this phenotype (6):
- Sox17 (SRY (sex determining region Y)-box 17): Sox17<tm1Ysk>/Sox17<+> PMID:23293295
- Abcb4 (ATP-binding cassette, sub-family B member 4): Abcb4<tm1Bor>/Abcb4<tm1Bor> PMID:7977654
- Pex2 (peroxisomal biogenesis factor 2): Pex2<tm1Plf>/Pex2<tm1Plf> PMID:12746876
- Pex1 (peroxisomal biogenesis factor 1): Pex1<tm1.1Sjms>/Pex1<tm1.1Sjms> PMID:24503136; Pex1<tm1.1Hrw>/Pex1<tm1.1Hrw> PMID:31207289
- Wwox (WW domain-containing oxidoreductase): Wwox<em1Mald>/Wwox<em1Mald> PMID:36828035
- Sik3 (SIK family kinase 3): Sik3<tm1Htake>/Sik3<tm1Htake> PMID:22662228

Further genes annotated to more specific terms (3):
- Abcb11 (ATP-binding cassette, sub-family B member 11)
- Atxn2 (ataxin 2)
- Ada (adenosine deaminase)
